WAY-381413
Homo sapiens, Probes & Drugs

Targets (7):
- IMPA1 (inositol monophosphatase 1): biochemical pActivity 4.9
- HPGD (15-hydroxyprostaglandin dehydrogenase): biochemical pActivity 4.55
- MAPT (microtubule associated protein tau): biochemical pActivity 6.05
- CYP2C19 (cytochrome P450 family 2 subfamily C member 19): biochemical pActivity 6.0
- KDM4E (lysine demethylase 4E): biochemical pActivity 5.1
- CYP3A4 (cytochrome P450 family 3 subfamily A member 4): biochemical pActivity 5.05
- ALDH1A1 (aldehyde dehydrogenase 1 family member A1): biochemical pActivity 4.5
